NAA10
Homo sapiens, miEAA, miRTarBase mature

microRNAs (26):
hsa-let-7b-5p, hsa-miR-510-5p, hsa-miR-5589-5p, hsa-miR-512-5p, hsa-miR-4505, hsa-miR-3126-3p, hsa-miR-6504-5p, hsa-miR-4700-3p, hsa-miR-4794, hsa-miR-4524b-3p, hsa-miR-5787, hsa-miR-4436a, hsa-miR-4430, hsa-miR-423-3p, hsa-miR-149-5p, hsa-miR-3064-5p, hsa-miR-608, hsa-miR-6842-3p, hsa-miR-1324, hsa-miR-4477b, hsa-miR-342-5p, hsa-miR-664a-5p, hsa-miR-5000-3p, hsa-miR-3652, hsa-miR-16-5p,
hsa-miR-186-5p
